Organism: Danio rerio
Source: Alliance of Genome Resources disease annotations
Evidence codes: IEA electronic annotation

Associated genes (2):
- rps6ka3a (ribosomal protein S6 kinase A3a): implicated via orthology, IEA based on RPS6KA3 (Hsa)
- rps6ka3b (ribosomal protein S6 kinase A3b): implicated via orthology, IEA based on RPS6KA3 (Hsa)

Disease: non-syndromic X-linked intellectual disability 19
A non-syndromic X-linked intellectual disability characterized by mild to moderate intellectual disability that has material basis in hemizygous or heterozygous mutation in the RPS6KA3 gene on chromosome Xp22.12.
Identifier: DOID:0112019
Synonyms: INTELLECTUAL DISABILITY, X-LINKED 19; MRX19; XLID19; X-linked intellectual developmental disorder 19; X-linked mental retardation 19
Parent terms: is a non-syndromic X-linked intellectual disability; is a X-linked dominant disease
